Vitamin D3 receptor (VDR)
Therapeutic Target Database, successful target

Gene: VDR
Synonyms: Vitamin D(3) receptor; Nuclear vitamin D receptor; Nuclear receptor subfamily 1 group I member 1; NR1I1; 1,25-dihydroxyvitamin D3 receptor
Class: Nuclear hormone receptor
Function: Enters the nucleus upon vitamin D3 binding where it forms heterodimers with the retinoid X receptor/RXR. The VDR-RXR heterodimers bind to specific response elements on DNA and activate the transcription of vitamin D3-responsive target genes. Plays a central role in calcium homeostasis. Nuclear receptor for calcitriol, the active form of vitamin D3 which mediates the action of this vitamin on cells.

Drugs by highest clinical status
Approved: Calcipotriol (antagonist); Falecalcitrol (agonist); Calcidiol (antagonist); Ergocalciferol (antagonist); Doxercalciferol (antagonist); Dihydrotachysterol (antagonist); Cholecalciferol (binder); Paricalcitol (agonist); Calcitriol (agonist)
Phase 3: Seocalcitol (inhibitor); S-06911 (inhibitor)
Phase 2: Inecalcitol oral (agonist)
Phase 1: RO-23-7553 (agonist); CTAP-201 (agonist)
Patented: PMID27454349-Compound-98 (agonist); PMID27454349-Compound-97 (agonist); PMID27454349-Compound-93 (agonist); PMID27454349-Compound-95 (agonist); PMID27454349-Compound-102 (agonist); PMID27454349-Compound-100 (agonist); PMID27454349-Compound-92 (agonist); PMID27454349-Compound-99 (agonist); PMID27454349-Compound-91 (agonist); PMID27454349-Compound-96 (agonist); PMID27454349-Compound-101 (agonist); PMID27454349-Compound-94 (agonist)
Discontinued in Phase 2: Atocalcitol (agonist); Tisocalcitate (inhibitor); RO-26-9228 (agonist); Lexacalcitol (agonist)
Discontinued in Phase 1: BXL-746 (stimulator)
Terminated: CB-1267 (modulator); Ecalcidene (modulator); CEP-4186 (modulator)
Investigative: 2MD (agonist); calcitriol-26,23-lactone (agonist); LG190178 (agonist); MC-1301 (modulator); TEI-9647 (antagonist); gemini (agonist); ZK159222 (antagonist); KSP-BCS-1-alpha-CHF2-1624F2-2 (inhibitor); KSP-BCS-1-alpha-CHF2-20-epi-22-oxabishomo-26-OH (inhibitor); 3-keto-lithocholic acid (agonist)
